# visceral heterotaxy

Organism: Xenopus tropicalis
Source: Alliance of Genome Resources disease annotations
Evidence codes: IEA electronic annotation

A physical disorder characterized by the abnormal distribution of the major visceral organs within the chest and abdomen.

Associated genes (36):
- acvr2b (activin A receptor type 2B): implicated via orthology, IEA based on ACVR2B (Hsa), Acvr2b (Mmu)
- anks6 (ankyrin repeat and sterile alpha motif domain containing 6): implicated via orthology, IEA based on Anks6 (Mmu)
- ap1b1 (adaptor related protein complex 1 subunit beta 1): implicated via orthology, IEA based on Ap1b1 (Mmu)
- bicc1 (BicC family RNA binding protein 1): implicated via orthology, IEA based on Bicc1 (Mmu)
- cc2d1a (coiled-coil and C2 domain containing 1A): implicated via orthology, IEA based on cc2d1a (Dre)
- cc2d2a (coiled-coil and C2 domain containing 2A): implicated via orthology, IEA based on Cc2d2a (Mmu)
- ccdc39 (coiled-coil domain 39 molecular ruler complex subunit): implicated via orthology, IEA based on Ccdc39 (Mmu)
- cep290 (centrosomal protein 290): implicated via orthology, IEA based on Cep290 (Mmu)
- cfap53 (cilia and flagella associated protein 53): implicated via orthology, IEA based on cfap53 (Dre)
- ciroz (ciliated left-right organizer protein containing ZP-N domains): implicated via orthology, IEA based on Ciroz (Mmu)
- cox5a (cytochrome c oxidase subunit Va): implicated via orthology, IEA based on cox5aa (Dre)
- cplane2 (ciliogenesis and planar polarity effector 2): implicated via orthology, IEA based on Cplane2 (Mmu)
- cripto.2 (EGF-CFC family member gene 2): implicated via orthology, IEA based on CFC1B (Hsa), Cfc1 (Mmu)
- daw1 (dynein assembly factor with WDR repeat domains 1): implicated via orthology, IEA based on Daw1 (Mmu)
- dnaaf3 (dynein, axonemal, assembly factor 3): implicated via orthology, IEA based on Dnaaf3 (Mmu)
- dnah11 (dynein axonemal heavy chain 11): implicated via orthology, IEA based on Dnah11 (Mmu)
- dnah5 (dynein axonemal heavy chain 5): implicated via orthology, IEA based on Dnah5 (Mmu)
- dnai1 (dynein, axonemal, intermediate chain 1): implicated via orthology, IEA based on Dnai1 (Mmu)
- drc1 (dynein regulatory complex subunit 1): implicated via orthology, IEA based on Drc1 (Mmu)
- foxh1 (forkhead box H1): implicated via orthology, IEA based on Foxh1 (Mmu)
- ift74 (intraflagellar transport 74): implicated via orthology, IEA based on Ift74 (Mmu)
- LOC100486474 (meckelin): implicated via orthology, IEA based on Tmem67 (Mmu)
- LOC101730723 (forkhead activin signal transducer 3-like): implicated via orthology, IEA based on Foxh1 (Mmu)
- megf8 (multiple EGF-like-domains 8): implicated via orthology, IEA based on Megf8 (Mmu)
- mmp21 (matrix metallopeptidase 21): implicated via orthology, IEA based on Mmp21 (Mmu)
- odad2 (outer dynein arm docking complex subunit 2): implicated via orthology, IEA based on Odad2 (Mmu)
- osbpl1a (oxysterol binding protein like 1A): implicated via orthology, IEA based on osbpl1a (Dre)
- pcsk5 (proprotein convertase subtilisin/kexin type 5): implicated via orthology, IEA based on Pcsk5 (Mmu)
- psme4 (proteasome activator subunit 4): implicated via orthology, IEA based on Psme4 (Mmu)
- rfx3 (regulatory factor X3): implicated via orthology, IEA based on Rfx3 (Mmu)
- slit2 (slit guidance ligand 2): implicated via orthology, IEA based on Slit2 (Mmu)
- tafazzin (tafazzin, phospholipid-lysophospholipid transacylase): implicated via orthology, IEA based on tafazzin (Dre)
- tbc1d32 (TBC1 domain family member 32): implicated via orthology, IEA based on Tbc1d32 (Mmu)
- tdgf1.3 (teratocarcinoma-derived growth factor 1): implicated via orthology, IEA based on CFC1B (Hsa)
- tmem67 (transmembrane protein 67): implicated via orthology, IEA based on Tmem67 (Mmu)
- zic3 (Zic family member 3): implicated via orthology, IEA based on Zic3 (Mmu), zic3 (Dre)

Further genes annotated to more specific terms (18):
- cfap45 (cilia and flagella associated protein 45)
- cfap52 (cilia and flagella associated protein 52)
- cirop (ciliated left-right organizer metallopeptidase)
- dand5 (DAN domain family member 5, BMP antagonist)
- gdf1 (growth differentiation factor 1)
- gdf3 (growth differentiation factor 3)
- LOC100490072
- mns1 (meiosis specific nuclear structural 1)
- nodal (nodal growth differentiation factor)
- nodal1 (nodal homolog 1)
- nodal2 (nodal homolog 2)
- nodal3.2 (nodal homolog 3, gene 2)
- nodal3.4 (nodal homolog 3, gene 4)
- nodal5 (nodal homolog 5)
- nodal5.4 (nodal homolog 5, gene 4)
- nodal5.5 (nodal homolog 5, gene 5)
- nodal6 (nodal homolog 6)
- pkd1l1 (polycystin 1 like 1, transient receptor potential channel interacting)

Identifier: DOID:0050545
Synonyms: asplenia syndrome; asplenia syndromes; asplenia with cardiovascular anomalies; bilateral right-sidedness sequence; heterotaxia; heterotaxia syndrome
Parent terms: is a physical disorder; is a congenital heart disease; is a syndrome; is a splenic disease; is a Multiple Abnormalities
Child terms with annotated genes: visceral heterotaxy 1 (1); visceral heterotaxy 2 (2); visceral heterotaxy 4 (1); right atrial isomerism (5); visceral heterotaxy 5 (11); Visceroatrial Heterotaxy, Autosomal Recessive (9)
